Signature: Viral_Cairo08_61genes
Species: Homo sapiens
Database: GeneSigDB
Description: Table S12. GSEA: Rank-ordered list of a liver perivenous gene set according to Braeuning et al (2006) in rC1 versus rC2. Enrichment score (ES) = 0.57  normalized enrichment score (NES) = 1.52  FDR = 0.037  p = 0.013. RMS = ranked metric score. RES = running enrichment score; it measures the enrichment score at this point in the ranked list of genes. CE= core enrichment. The subset of genes with a Yes value contributes predominantly to the enrichment result. 
Tissue: Viral
Study organism: Human
Platform: affy_U133A
Source paper: PMID 19061838, TableS121

Genes (59):
AQP9 SLC1A4 CYP2C19 GALNT4 PIGQ CSAD NCALD BLVRB DHRS1 KCNK1 NPR2 CYP2C18 RNF14 SLC22A1 GSTA3 POR PFKFB1 ENPP1 OAT TBX3 SULT1B1 CYP7A1 RHBG CAMK1D SLC1A2
NR1I3 GLUL USP14 LHPP GFRA1 AVPR1A LECT2 SLC19A2 DLAT EGLN3 GSTM5 RNASE4 DNASE2 AHR CYP2A13 SLCO1B3 PDGFC SLC13A3 GNE RDH16 NT5E PDE4B PFN2 ODZ3 AKR1B1
IDH3A CYP2C9 MERTK CYP1A2 CDH2 CYP26A1 CSRP3 CLCN2 DCLRE1A
